JAK2
Homo sapiens, Harmonizome dataset Kinase Library Tyrosine Kinome Atlas

Janus kinase 2. This gene product is a protein tyrosine kinase involved in a specific subset of cytokine receptor signaling pathways. It has been found to be constituitively associated with the prolactin receptor and is required for responses to gamma interferon. Mice that do not express an active protein for this gene exhibit embryonic lethality associated with the absence of definitive erythropoiesis. [provided by RefSeq, Jul 2008] (NCBI Entrez Gene Database, 3717)

Set type: kinase
Association: substrate-kinase associations from high-thorughput and low-thoroughput phosphoproteomics data
Measurement: protein expression by mass spectrometry

Genes (100):
PLPPR4, PM20D2, PPP1R14B, NFATC4, PPP2R5E, EIF3I, EIF1B, EIF1, GOT2, SIPA1L1, CHAF1B, NAALADL2, EML4, TNRC6B, MKNK1, PI4K2A, SEC14L3, SEC14L2, RHOG, N4BP3, NOX5, EARS2, FKBP5, RRN3, FCHO1,
CHRM2, TIGIT, USP31, ZNF143, PWP2, MAK, ITSN1, HCST, FKBP10, ESYT2, MND1, ARRDC3, C12orf75, SYNPO2, DLG3, SH2D3C, CUEDC2, EIF4EBP1, KCNN1, HDAC6, THRB, SHROOM1, ARHGAP30, NUMA1, CMKLR1,
RALGPS2, PRKCE, TFRC, BAG4, MOK, BAG3, CKS1B, NKX3-1, ALOX5, PPP1R18, TRPC6, NOLC1, RTN4, TBL3, CBARP, MRPS27, MALL, TXNIP, WBP2, ZCCHC3, IL7R, WDR62, GRAMD4, JUNB, C8A,
SIN3A, DLG2, UTP14A, SNX2, DDIAS, RANBP1, LURAP1L, IRS4, CRYZ, STAT1, UMPS, LATS2, MAP4, ALS2, MYL11, TRIM58, FPR2, LAPTM4A, SRP14, FLVCR1, PPA2, PTPN7, PRKCA, SCN1B, ATG3
